IQCA1L (Homo sapiens): relations recorded in curated interaction databases

IQCA1L interacts with H1-5 (IntAct/BioGRID) [PMID 30021884]; OBSL1 (BioGRID) [PMID 31343991]; PRC1 (BioGRID) [PMID 31586073]; RPL4 (IntAct/BioGRID) [PMID 30021884].